# heparan sulfate 2-sulfotransferase activity

Organism: Xenopus tropicalis
Source: Gene Ontology annotations
Aspect: molecular function
Evidence codes: IBA biological aspect of ancestor

Catalysis of the reaction: 3'-phosphoadenosine 5'-phosphosulfate + heparan sulfate = adenosine 3',5'-bisphosphate + heparan sulfate 2-O-sulfate; results in 2-O-sulfation of iduronic acid residues in heparan sulfate.

Genes annotated directly (1):
- hs2st1 (heparan sulfate 2-O-sulfotransferase 1): enables, IBA

Identifier: GO:0004394
Synonyms: heparan sulfate 2-O-sulfotransferase activity; heparan-sulfate 2-O-sulphotransferase activity
Parent terms: is a heparan sulfate sulfotransferase activity
